Organism: Gallus gallus
Source: miRDB v6.0
Method: targets predicted by MirTarget, scored from 50 to 100; a score above 80 is most likely real

Predicted targets, score 80 to 90 (61):
- MFF (mitochondrial fission factor)
- ZNF704 (zinc finger protein 704)
- MAGT1 (magnesium transporter 1)
- GPAM (glycerol-3-phosphate acyltransferase, mitochondrial)
- DNM1L (dynamin 1 like)
- PCDH7 (protocadherin 7)
- NOL4L (nucleolar protein 4 like)
- MYRFL (myelin regulatory factor like)
- CACNA1C (calcium voltage-gated channel subunit alpha1 C)
- HPS3 (HPS3, biogenesis of lysosomal organelles complex 2 subunit 1)
- CASP7 (caspase 7)
- PLCXD2 (phosphatidylinositol specific phospholipase C X domain containing 2)
- ASRGL1 (asparaginase like 1)
- MAP3K13 (mitogen-activated protein kinase kinase kinase 13)
- NAALADL2 (N-acetylated alpha-linked acidic dipeptidase like 2)
- DPYS (dihydropyrimidinase)
- PPDPFL (pancreatic progenitor cell differentiation and proliferation factor like)
- XKR6 (XK related 6)
- DYNC1I1 (dynein cytoplasmic 1 intermediate chain 1)
- TUBE1 (tubulin epsilon 1)
- CETN2 (centrin 2)
- ARL6 (ADP ribosylation factor like GTPase 6)
- NAB1 (NGFI-A binding protein 1)
- NAIF1 (nuclear apoptosis inducing factor 1)
- DMD (dystrophin)
- COL24A1 (collagen type XXIV alpha 1 chain)
- NEUROD6 (neuronal differentiation 6)
- AMER1 (APC membrane recruitment protein 1)
- UBA2 (ubiquitin like modifier activating enzyme 2)
- MYO5A (myosin VA)
- GUCD1 (guanylyl cyclase domain containing 1)
- LIMS2 (LIM zinc finger domain containing 2)
- ACOX1 (acyl-CoA oxidase 1)
- DROSHA (drosha ribonuclease III)
- QKI (QKI, KH domain containing RNA binding)
- SCG5 (secretogranin V)
- MTX3 (metaxin 3)
- SUGT1 (SGT1 homolog, MIS12 kinetochore complex assembly cochaperone)
- LGR4 (leucine rich repeat containing G protein-coupled receptor 4)
- MBNL3 (muscleblind like splicing regulator 3)
- GPC1 (glypican 1)
- LGI2 (leucine rich repeat LGI family member 2)
- FOXK1 (forkhead box K1)
- TRPC5 (transient receptor potential cation channel subfamily C member 5)
- SRPRA (SRP receptor alpha subunit)
- ACCSL (1-aminocyclopropane-1-carboxylate synthase homolog (inactive) like)
- FAM102A (family with sequence similarity 102 member A)
- TROVE2 (TROVE domain family member 2)
- ADAM17 (ADAM metallopeptidase domain 17)
- ZBTB20 (zinc finger and BTB domain containing 20)
- MCF2L2 (MCF.2 cell line derived transforming sequence-like 2)
- PRKAR1B (protein kinase cAMP-dependent type I regulatory subunit beta)
- KIF11 (kinesin family member 11)
- SLIT2 (slit guidance ligand 2)
- GMFB (glia maturation factor beta)
- POSTN (periostin)
- CCDC126 (coiled-coil domain containing 126)
- SELENOK (selenoprotein K)
- CLNK (cytokine dependent hematopoietic cell linker)
- UPF3A (UPF3A regulator of nonsense mediated mRNA decay)
- ZFC3H1 (zinc finger C3H1-type containing)

Predicted targets, score 90 to 100 (24):
FGF7, RFLNA, MDM2, XKR4, RAPGEF5, PMLL, CREB3L4, DISP3, RIPK3, MAGI1, KIF20A, SKIL, SYTL5, ARID2, LOC420808, ZNF385D, SPEF2, PTPN14, PLXNA4, MXD4, MYO1E, OCA2, GRK5, LOC423967

Transcript models since retired from RefSeq, score 80 or more (65):
NM_001030913, XM_001235392, XM_004937551, XM_004937554, XM_004940780, XM_004941095, XM_004941096, XM_004943442, XM_015276512, XM_015276513, XM_015276514, XM_015277147, XM_015277148, XM_015277149, XM_015277150, XM_015277151, XM_015277153, XM_015277154, XM_015277155, XM_015277156, XM_015277159, XM_015277314, XM_015277315, XM_015277316, XM_015277612,
XM_015279494, XM_015280412, XM_015281910, XM_015281915, XM_015281918, XM_015281943, XM_015281944, XM_015281945, XM_015281946, XM_015281947, XM_015282182, XM_015282183, XM_015282922, XM_015282978, XM_015286163, XM_015286441, XM_015286464, XM_015286473, XM_015286485, XM_015286498, XM_015286507, XM_015286510, XM_015286547, XM_015286558, XM_015286578,
XM_015286581, XM_015286584, XM_015286598, XM_015286607, XM_015286633, XM_015286643, XM_015286652, XM_015286657, XM_015288966, XM_015289474, XM_015289693, XM_015291986, XM_015292351, XM_015294613, XM_015294808

microRNA: gga-miR-1710
